tubulin binding (GO:0015631)
Rattus norvegicus, miEAA, GO Annotations indirect mature

microRNAs (3):
rno-miR-1-3p, rno-miR-187-3p, rno-miR-206-3p
